microRNA set: mir-23c
Species: Homo sapiens
Database: miEAA, miRBase Family precursor

microRNAs (1):
hsa-mir-23c
